Organism: Homo sapiens
Source: Harmonizome dataset DisGeNET Gene-Disease Associations
Set type: disease
Association: gene-disease associations curated from genetic association studies
Measurement: genetic association by data aggregation from genome-wide association and other genetic association studies

Genes (8):
- FKRP (fukutin related protein)
- FKTN (fukutin)
- SGCA (sarcoglycan alpha)
- POLG (DNA polymerase gamma, catalytic subunit)
- LMNA (lamin A/C)
- DGUOK (deoxyguanosine kinase)
- POMT1 (protein O-mannosyltransferase 1)
- CRPPA (CDP-L-ribitol pyrophosphorylase A)

Set: Limb-Girdle Muscle Atrophy
Muscular atrophy affecting the muscles of the limb girdle. (Human Phenotype Ontology, HP_0003797)
Link: https://www.disgenet.org/browser/0/1/0/C1842552
